H3K27ac_Brain Anterior Caudate
Homo sapiens, Harmonizome dataset Roadmap Epigenomics Histone Modification Site Profiles

Set type: histone modification site profile
Association: gene-histone modification site profile associations by modification of histone near gene in cell or tissue
Measurement: histone DNA-binding by ChIP-seq

Genes (2435):
CEP70, LINC02817, RAD23B, HSDL2, GPX4, ZNF780B, ECE2, CCDC124, NELFB, MTHFS, SMAD2, EEF1D, MIR193A, PPP2R5E, TAF1A, ABCA5, SEH1L, MAP2K2, EIF3F, UBE2Q2, LPXN, H2AC11, PSMC5, TNFRSF9, CCDC170,
ITGB3BP, TARDBP, CNOT4, ZNF33B, RBM47, PEX7, MPHOSPH10, ZNF529, CRYZL1, MLF1, PHF20L1, RFC3, GAS2, ZNF77, NARF, TEC, COIL, MUTYH, HPF1, ABCA6, ARHGEF18, BBS7, ADCY3, DENND1B, SP140L,
QPCT, ZNF484, TNPO3, MRPL32, ABCB7, MIS18A, LOC100505835, BRF2, ZNF853, ST20-MTHFS, APLF, IQCJ, GNPDA2, CCDC160, ZNF697, MRPL13, EIF1AY, ZNF711, DNAJA3, PRPS1, FAHD2A, RRP15, CMC1, FANCE, EIF3G,
GPR27, CDK11A, IKZF4, TXLNGY, THBS1, LOC399815, GXYLT1, NME5, RAE1, FHIP1B, BICC1, TTC39B, RIC3, CHM, DPY19L3, SLX4, DENND10, PAK2, ARK2N, CCNA2, PDCD6IP, ZFPM2, DCUN1D2, DAG1, ZNF830,
ZNF213, HTR2C, GTF3C2, EMC4, AOAH, RBM19, MARS2, NUDT6, NCR3LG1, ZNF483, GPR52, CIBAR1, ZNF700, AASS, NDC1, IPO7, EXT2, H2AC17, COL11A1, CDKAL1, PLEKHA1, ZNF559, MRPL37, PURG, CFAP418,
POLR1F, SLC38A6, SUSD1, VPS8, WDR12, SNORD58C, ZNF410, FGD1, ST20, PRXL2A, HAPLN1, MFSD11, DRD3, WDR53, KCNH8, THRB, SLC25A3, CCDC181, DNAJC25, IDH3B, ZNF300, GLMN, ZNF271P, ADAM12, HMGCR,
DENND10P1, LOC100288974, NRSN2, DLEU2, CCDC25, MTX3, PRDX4, PLPBP, RPS15A, KIF20B, SMIM13, SLC39A8, TLL1, OSGIN2, ZNF738, RTEL1-TNFRSF6B, BLMH, ATAD1, PABPC1L, G2E3, TIMCC, NUDT8, CDK11B, MTBP, TMEM168,
PIMREG, THG1L, CWF19L1, IFT140, ZNF653, ZNF786, DARS2, INTS10, MRPL11, DNAJC1, HES1, LINC01549, TBC1D1, ANKH, TLN2, GPR137C, CLSPN, ZNF443, MIR1307, ABT1, RO60, SLC25A30, SEMA4F, LNPK, PPIL2,
CASP4, PHTF2, ABL1, MIR4492, RAD50, SLC26A6, C9orf78, CEP85L, STXBP1, INPP5B, FGF12, PORCN, BRCA1, RNF169, PLS1, ZNF367, LAS1L, RCOR3, SLC18B1, ZNF557, GINS4, MEMO1, EYA4, PSMA2, SLC35G1,
ITSN2, HPX, ANKRD22, PRIMPOL, FANCG, MYCBPAP, RFTN1, R3HDM1, PGAM5, FBXO47, ENTPD7, DHX57, CPAP, TPI1P2, PDSS1, PSMD9, TXN, TMCO6, FAM218A, HELLS, PGAP3, LOC100507250, KRR1, UBA6, CNTNAP2,
SPI1, BAG2, CNPY2, CWC22, ZNF568, GLRX2, ZNF215, CEP19, PITX3, DOK6, TRPM6, CHAMP1, NOP56, KL, SYNJ2BP, GHRLOS, TXNRD1, DOK4, TOR1AIP2, EPC2, PRR19, DDX51, CENPH, SSB, WRN,
SPG7, PEBP4, TOP6BL, FAM184A, SLC10A7, ZNF702P, TTC14, SNAP25, SERPINB8, CYBA, GUCY1A2, SLC35A3, C1GALT1C1, CNPY3, EXOC7, SYT6, ARL2-SNX15, FBXL8, ZNF132, DNAJC24, SLC26A2, ENO4, CHERP, AP1AR, VPS50,
CHUK, TRAPPC12, MARVELD2, SLC38A9, NNMT, EIF3H, PRCD, NOAZFP, MTHFD1L, CCKBR, ZNF354C, SCRG1, POLR1H, TEX10, CARF, ORC3, HSPE1, AK8, KDM4C, NXN, KLF1, SHOC2, NR2C1, ACSF2, MIR4453,
FBXL4, MRPS28, PLAG1, BCHE, MESP1, FAM185A, TMEM143, NOA1, ARL1, CAND1, P2RX4, NBR2, EPB41L5, PARPBP, SNORD101, KCNJ4, WASHC2A, LINC00574, PIGX, BOD1L1, WHAMMP3, FZD1, USP8, ALDH5A1, ZNF600,
ZCCHC7, ZNF594, CCDC71L, BLZF1, CDK10, ARHGAP12, SLFN11, LAMTOR3, NSUN5, PCGF6, COMMD5, CHCHD5, SEPTIN7P9, DHX8, MAP1LC3B2, COL8A1, TMEM139, ARL15, COPB1, ALPL, OR8A1, TRNAU1AP, FBXO48, RPL22, WWC2-AS2,
PLAAT5, CYRIB, FCF1, ABCA9, LOC100270746, PROCR, WBP4, ABCA15P, FARS2, TTC21B, DNAJC11, ST6GALNAC5, MED23, LOC399715, NUP155, MIR320A, ZNF165, HELB, FAM86EP, FER, HMGCL, SYBU, SKIC3, EBP, E2F2,
H2BC18, LOC148709, TRIM68, RHOF, RNF121, DTNB, OPHN1, TMEM273, CLBA1, CETN2, H2BC15, SUPT20H, PEX5L, ABCC4, DOC2B, POP7, CCN3, SEC24C, VWA3A, BBIP1, NDUFAF7, DGKA, ZNF829, ETAA1, HOATZ,
ZNF204P, FRK, ACAP2, SON, CCNQ, TMEM39A, IL13RA1, SMPD4, DLG5, RTN4IP1, GART, ANAPC11, LIN7C, MIR614, TM4SF18, OSMR, SPTLC1, THAP12, H2BC8, ZNF584, RGR, EVA1A, FKTN, TSPAN12, ZNF432,
SYN2, PITPNM1, CLVS2, ZNF260, BRPF3, EXO5, DCTN6, NUF2, SPIN4, CCNB1, ENTPD5, ZFX, CHFR, TRAF3, SEC61G, XPO4, SLC2A10, ZNF833P, ERMP1, CHEK1, DUT, PPP3R1, MIR30C1, C7orf25, PIP5K1B,
ZKSCAN2, METTL25, ZNF212, SPATA17, DYNC2I2, ZNF491, DIS3L, UTP4, CYP1B1, ARL2, SMAD4, BRIX1, NR2F6, TMEM135, NPY5R, SLC25A5-AS1, DYNC1I1, GIPC1, ZNF181, PHYKPL, ZNF530, ZNF81, R3HDM2, ZNF287, COMMD4,
SNRPF, SNX7, CORO2A, ZNF226, FANCC, ZFP37, UGGT1, HOMER3, PIK3R5, TPX2, MAP3K13, TUT4, ANTKMT, PARS2, LOC389765, OGFOD3, DEF8, ZFAND2A, MYB, HSPA4L, CLSTN1, UTP14A, PHC1, RTL10, ZNF426,
LXN, TOP2A, CHRD, EPM2A, FUZ, SPPL3, ARMH4, ZNF784, RPL30, IFT172, DLG2, ERC2, RPF2, MAP4K1, TRIM38, RAB3GAP2, UTP25, MIR4695, SNX13, HACD1, MRPS31, SPACA9, COL25A1, DRAM2, LOC400927,
HIVEP3, LACTB2, RIT2, CTCF, WASHC2C, R3HDM4, PRELID2, ANKRD26, MON1B, TSC1, ACOT7, TMEM232, METAP2, SUMO1, LIG1, PTPDC1, CFTR, PMAIP1, SLC36A4, GPNMB, SELENOI, NUP107, TMEM196, GAS2L3, MIR4787,
DPP7, MFNG, XAB2, ZNF266, SIRT1, ZNHIT3, HBS1L, SLC25A27, ME2, NDUFA9, ZNF860, SIPA1L3, TMED8, CD99L2, HDHD5-AS1, NPR2, SENP5, CCDC14, HES4, HSPA9, CTTNBP2NL, C1S, USE1, ZNF454, SNHG7,
LINC01465, MYT1, INTS14, HDX, CA2, CENPN, C20orf96, MT1X, CCNL2, ALG5, SPDL1, GGH, STT3B, SNORA28, TMEFF1, FBXO30, RBM43, GALNT12, FHOD3, STPG2, AADAT, NKAPL, STMN4, LIAT1, ZNF671,
DCP1B, APBA1, PVR, ZNF878, BATF2, CISD2, ZNF84, ZNF121, GLB1L3, PIGB, APOBEC3F, SUCLG2, ANKS1B, CABLES2, EYA3, FAM201A, TOR1B, BST2, ZBED5, ZNF10, GPAT3, CDC7, VPS26A, PPTC7, ZDHHC15,
SNAPIN, ANKRD36B, ZNF765, NVL, UBAP1, ZNF670, AHI1, XPR1, PACRGL, FOLH1, ARMCX6, EAF2, MVB12A, RBM34, TRIM61, SNX2, ICA1L, GOLGA8A, MIPOL1, METTL18, CCNH, TBC1D19, SAMD5, ING4, SLC35A1,
ATAD3B, ZNF43, GALNT13, ERICH3, WDR41, ZNF547, GAS1, IMP3, AARS1, GIPR, LOC285074, NUDC, CAV2, LOC148413, ERC1, ZNF85, STYX, ZNHIT6, C4orf46, THAP10, BMPER, C1orf53, TMEM67, TMEM37, EXD2,
BORA, CNTNAP5, BRME1, GINS1, LINC01630, SKA3, FZD2, CD52, NCK2, TNFSF9, VDAC2, CHKB-CPT1B, CLYBL, PSRC1, MST1, SCN9A, RBM3, TMEM63B, EMB, PCTP, SLC71A3P, PIGN, AGO4, C15orf62, H2AC15,
SPAG5-AS1, THOC2, SNAPC3, MPHOSPH6, ATAD5, PTK7, TRIL, BMAL2, MALT1, INAVA, UBE2D3, CASP3, COX7C, ALG3, NKRF, MIR2467, C1orf50, ACTR6, MIR4453HG, JPX, SETX, ADAM9, ZNF133, SUCLA2, NMT2,
CAP2, FBXO17, IARS2, DLEU1, SDHD, P2RX6, RPL28, MCM3AP, ZNF579, H4C8, LMF2, HS6ST3, NYAP2, HNRNPKP3, WASL, FAM174A, EML6, PLAU, NALF1, EVI2B, PEX11G, ZNF845, DPM1, ZBTB42, ZNF14,
PCED1B, SRP68, AHI1-DT, BBOX1, ASB1, LOC100288069, LCORL, GPR161, PUS7, HSD17B12, RAB23, MAPK12, YJEFN3, PIGK, SLC30A5, NUP35, ZRSR2, DRAM1, TP53TG1, ZFP28, IQCH, CYB5R5, EPHA6, CERT1, ZBTB8B,
MIR4784, TRPC3, ANKRD49, PIK3C3, KCNH7, NIFK, RGS17, RGS8, SIRPB2, ME1, ZNF767P, SULT1C4, TSACC, SYNC, MICAL2, NOP14, DNAJC25-GNG10, MID2, MOCS3, SEPTIN7P2, HDHD2, KCNG3, CFAP61, MBD3, CCDC150,
DNAJC10, GK, ATXN7, AAGAB, SCRN3, GRAMD1C, ATXN1L, LOC441242, CYBRD1, VAV2, NMNAT1, SLC24A3, IGBP1, QRFP, IQCJ-SCHIP1, LONRF2, RGS5, STT3A, FAM24B-CUZD1, GNB1, RRM2B, DLEU7, CCDC38, LSAMP, ATCAY,
FAF2, ZFAND1, RACGAP1, BTBD10, SLC2A13, PACRG, MBNL3, ECI1, SAMD9, MBOAT1, CD109, ANKRD45, TBC1D25, SYNE3, ZRANB1, ZYX, RPL39, CUTC, C11orf68, ZNF57, LINC00313, EEF2, BNC2, MIR3663, WDFY1,
CDC27, NFU1, SLIRP, LINC00482, FAM120AOS, GALNT11, CYP4X1, GOLGA4, INHBB, WRAP73, PNPLA5, LINC02393, DNAL4, NUP133, SIRT3, PCSK4, FRAS1, FDX2, FAM50B, FAABTP, CCDC22, LOC554206, ERICH6B, ASCC2, PPIL3,
GTPBP10, SHISAL2A, IQGAP2, DCAF4, POLD3, PLA2G12A, AP3B2, LCLAT1, AXDND1, HSPB6, CFAP69, U2SURP, FANCA, ZMYM4, STAT3, CCDC83, PSPC1, SUPT7L, AGBL4, SLC67A2, USP6NL, TSG101, KCTD20, TBCEL, HSPE1-MOB4,
NPHP3-ACAD11, ZNRF2P1, UPRT, CWF19L2, TFDP2, ZFYVE27, POLK, RBP7, DPY19L2P4, ST3GAL3, RTL8A, CLK4, SH3BGRL2, CAT, SUSD5, TTF2, UBE2T, PMEL, SHISA5, FPGT, CNOT6, DCAF1, RNLS, MED10, N4BP2,
UBE2D1, BTN3A3, SEPTIN10, UACA, NIPAL2, MPV17L2, TFCP2, LOC441666, RBM41, LRRIQ3, TRIM23, LOC389705, WASH2P, DHTKD1, PBLD, USP32, NRDC, ZNF883, ATAD2B, ZFP69B, PARP14, MED13L, GREM1, TMEM209, DDX11L2,
VPS4B, ZNF638, TDRD3, BUB1, ZNF333, POLR2F, BLM, OAS2, CHKB, ZNF431, TMEM60, ZDHHC22, HMGN2, ZNF7, CMC4, ZNF445, CEP162, PHB1, SH2D4A, KIAA0586, MBOAT7, GPR176, UBE2B, NT5M, SKAP2,
YBX2, RBBP7, NCOA3, STK32B, NUDT12, ADPRM, NPS, PKN2, ZNF761, TBCK, BLOC1S4, TTC28, PLRG1, ZNF841, TELO2, PPIC, KPNA3, KMT2C, EFNB3, TUBGCP5, ZWILCH, SLC25A21, RAMAC, XIAP, POLQ,
SGO2, PXT1, ZSCAN30, CACNA1A, BBOF1, CEP131, ZDHHC14, IRAK4, DRAP1, PSMD14, ANKFN1, INO80, LOC100133091, KIF2C, ZNF559-ZNF177, SPICE1, AHCYL2, CARD16, ZNF652, NME9, DMAC2, HACL2, DYNC2LI1, CIRSR, DUSP9,
ERGIC3, RAD51C, DDX27, ZFYVE16, GMDS, TMEM59L, CCDC134, KDM5D, TAB3, CFL1P1, POM121C, ZNF202, CTH, ZNF585B, ZNF763, ZNF274, MIMS1, OSBPL7, SAXO2, RNF166, PSMD10, MCEE, VPS45, BRCC3, HJURP,
TAFAZZIN, FITM2, HSD17B7, LOC728024, HACE1, C8orf82, ECM2, RNF150, FNBP1L, PALB2, BRMS1L, MIGA1, CACTIN-AS1, LOC100289473, ZNF236, H2BC10, SLC2A4, TFPT, CENPQ, INTS6, KIF20A, ZNF155, SLC7A2, DYNLRB2, LARS2,
HMGCLL1, ZNF620, TTTY15, NME7, PIGU, TM2D1, INPP5K, ALG10B, PLXNA4, HLA-H, ABHD3, ATP1B3, MRPL20, LINC00471, SCAF4, ZNF233, NANP, CCDC86, PRRG1, MRPS30, MORN2, NUDT16L2P, CYSRT1, EFCAB13, VTRNA2-1,
LIMK1, ZNF214, SLC3A2, MAP3K4, PHETA1, QRSL1, ARB2A, NPHP3-AS1, POPDC1-AS1, RPP30, RASA1, PEX11A, BMI1, TMEM97, ZGRF1, KRABD4, GPR150, LOC646762, TRPC1, VPS54, ERLIN1, ZFAND3, ZNF525, SNORD45B, POLA1,
GABRG1, LOC100506178, SMARCA1, GPATCH2, STK33, ARRDC1-AS1, FMO4, ZNF626, MARCHF6, P3H3, RSL1D1, CCNT2, FAF1, SAV1, TLCD3A, FTSJ3, RSF1, RNF2, MAGED1, ZNF397, TRERF1, EEF1E1-BLOC1S5, ANAPC1, COQ9, DRC5,
CCT2, FMR1, PCDH8, SLC45A1, ATOSA, WDR19, IFTAP, TIMM8B, MRPL12, YAE1, TIMM13, ZNF146, PBK, HDGFL3, COX10, ZNF502, LOC729506, RELCH, ZFAND4, ZNF713, MGAT2, ATP5MJ, LUZP2, CCAR1, WDR93,
SLC30A1, ABHD18, KLC1, NT5C3A, MGAT1, FBXO8, AGTPBP1, CASC2, ZNF846, DRG1, UNC79, POLR2D, NTNG1, PHF14, ZC4H2, SOD3, SMIM8, MELK, SDK1, ZNF610, TOMM7, TSEN34, ANO10, ZNF572, FGFR1OP2,
EFCAB7, WRAP53, TEFM, PLEKHG1, FAM3C, STX1B, NOS1, ZNF670-ZNF695, NBAS, MIR555, FCHO2, ZC3HC1, RAB4B, OSBPL10, MED6, C2orf42, RIOK2, TMEM230, MYO3B, FERRY3, CCDC34, RAD51AP1, UBE2Q2P1, LOC100268168, PLAAT1,
SUPT3H, HEATR5A, TRMT112, FOXF2, COPG2, SLC25A40, MCCC2, MAPRE1, VAMP7, CD4, TMEM237, TMEM92, TMEM109, FH, CREG2, MTERF1, YIPF4, ACOT9, CD72, ZNF793, LINC00339, CEP135, TULP4, CHCHD7, FAM222B,
CDKN2A, UBE4A, SPTSSB, SMO, MIR1470, LOXL1, JPH1, ALKBH3, RPL7, LYPD6, MAK16, PGCKA1, KIF15, ZNF257, FAM24B, FBXL12, KRABD5, TSLIG3C, MIR1292, ZNF440, ABRACL, CLK1, TLCD4-RWDD3, FAM151B, YIPF6,
PLEKHJ1, RAB3C, ACADL, SLC35G2, PLEKHA8, TCEANC2, DNTTIP1, PHKA2, LRGUK, SLC38A7, RNFT1, DCDC1, ZNF555, ZNF222, AREL1, MRPL42, FBXL20, SEMA3C, APEX2, C1QTNF2, NUP85, INTS8, EEFSEC, HELZ2, FSTL5,
PIF1, RNF10, ZNF263, MMP2, ZNF225, TIGD5, MRPS35, CABYR, C1orf162, SNORD25, MIR4733, NIF3L1, MRPL22, HCG25, ZNF256, LAMB2, MAPKAPK5-AS1, SNF8, TASP1, ZFP30, SYNJ2BP-COX16, FAM110C, PNLDC1, DOCK3, CARD9,
HYKK, POC1B, OBI1, SMYD2, SNORD75, TRPC6, TUBA1C, NCOR1, PCCA, RPL26L1, INTS1, STK38L, DDHD1, ICAM1, CSTF2, ZNF223, SIKE1, TIMELESS, PYGL, SERTAD3, GOLGA1, PALM2AKAP2, IZUMO1, ZNF875, INTU,
PI16, ITM2A, PODNL1, ST7, UCHL5, MXD1, ICE1, NUBPL, NLE1, VPS13B, FUBP3, CLUHP3, AP4S1, PLCE1, IPMK, ACCS, ZNF471, GREB1L, CROT, CD8A, TWSG1, PPP1R3E, CHCHD3, TPP2, PACSIN2,
CCDC180, MAL2, ZNF780A, CCDC191, POLR2J3, PRSS54, TRAPPC11, POPDC3, WFDC2, BICD1, ERAL1, CPVL, DDX18, XRCC6, ACSL4, RWDD4, CA13, BCAT1, NOL10, POLR3D, GNL2, RAB4B-EGLN2, DOK5, ATG4A, MPZL3,
CNNM3, SDE2, R3HCC1L, CDH18, DNAH6, CD2AP, PINX1, RRAGB, BRIP1, LY96, ZNF32, GRHL1, SHC2, ANXA7, CASP10, UMODL1-AS1, DNMT1, MRE11, MCRS1, NAA60, TBCE, BPHL, RAD1, TCTN1, NGDN,
RPL34, SPEF2, SNORD46, WDR17, RAD54B, TAF9B, ERVK13-1, CHIC2, GPR173, SPAG5, EML5, CYFIP1, SLC35F2, SSR4, STK17B, ERICH6, LRFN5, TCF3, TUBB4B, VBP1, C1D, UXT, PRKD1, KCNJ3, ZWINT,
MIR2116, CACNB4, COMMD1, PUS7L, GMPS, RPRD1A, TXNDC16, NOC2L, WIPF2, USP27X, CCDC144BP, BUB3, MICU1, SLC35A2, COX16, YJU2, ZNF334, FAM91A1, LRRC36, VPS18, GPR135, PERP, MRPL45P2, VPS37C, CFDP1,
LRP2, PDE4B, OCIAD1, LINC02897, OLFM3, KY, VTA1, DERA, MIR4691, DBIL5P, EIF2S3, GIN1, IL27RA, CRPPA, PLK1, BMPR1B, ZBTB11, AFG2A, ZNF592, TIMM17A, TCN2, SEPHS1, SHANK3, POC1B-GALNT4, ZNF235,
NOL11, PRXL2C, LARS1, RPS4Y1, ZNF343, TMED3, LYRM4, SNX14, MED4, SLC30A6, HNRNPA2B1, KHDC1, WASF2, ERLN, ERICH5, MSANTD1, MGC72080, MKS1, KCNQ5, ADAMTS10, GTF2H3, GALNTL6, DCUN1D1, TBC1D8B, FAM184B,
UQCC1, NOL8, EFL1, MYBL1, GK5, SCARNA6, ATOH7, WDR89, SPEN-AS1, ERAP2, MMUT, CCNT1, TRPC4, ZNF229, VAMP4, HEATR1, DNAH5, H2BC17, ZNF582, H4C3, BBS4, FNDC3B, P4HTM, RIOK1, USP40,
KDM4D, VWDE, ZNF433, AGO3, ALG13, TRAP1, ZNF586, CCNE2, MIR26A1, CWC15, SLC8A3, CLASP1, CLCN5, IL7, LOC100134868, EXOSC4, CTC1, VIRMA, MTMR14, SLC37A2, MIR497, SPRY3, PRSS53, DPY30, CKMT2,
PAK5, TRMT2B, DGCR6L, WWC2, HMCN1, SLC35E4, C1R, GLT8D1, SLC6A6, ALG12, MIR623, PDCD7, ZNF781, VEZF1, IMPACT, RBM45, PHLDA1, LRRC20, MX2, SEPTIN7, TFAP4, ADAMTS1, RHBDL2, DRC1, LINC00092,
MYL12A, GAS7, POM121, RAD51, ELMOD2, EIF3D, ZNF321P, EXTL2, JAM3, SUGT1P1, NHLRC1, OSBPL1A, MTR, HNRNPD, TNFAIP2, CENPL, H2AC16, DDX60L, ASAH2B, SLC49A3, TAGLN, FAM149B1, TMEM140, BICD2, PPP1CB,
VCF2, TPRG1L, AGPAT5, MAGOHB, LOC441455, FRRS1L, FAM161B, SBDS, RNF216P1, ALDH1B1, MRPL36, COG2, ZNF331, ELP3, MTA3, FANCF, SDSL, MAOB, RBBP4, CLNS1A, SELL, TUFM, RABAC1, CENPU, NIBAN3,
ZRANB2, POU2AF3, SHQ1, SNORA62, SDHAP1, ZNF542P, MCMDC2, ACBD5, USP49, RWDD2B, ECD, PFDN4, FBXW11, GNG12, LOC554223, MRTFA, GGCT, WDR35, CECR7, ATP8B3, NTRK1, CAMLG, YWHAG, GPN1, DPH6,
P2RX5-TAX1BP3, RUVBL1, SERPINE2, SGMS2, PRKAR1A, ZNF26, RYK, MRPL21, COL1A2, TEKT3, ESPL1, SNORA44, TMLHE, ALKBH1, GSK3A, ZNF221, TNFRSF10D, MZT1, RMDN1, ZNF37BP, NIBAN1, EIF2B1, GLS2, UBQLN1, DENND2C,
RBMX2, LOC100288846, SLC30A9, SPNS1, SCO1, COBLL1, ABLIM2, IGF1, DOC2A, CHTF8, LINC01816, HOPX, EXOC2, ATRN, MMP24, ELAVL3, H1-2, MAST2, ROMO1, UBLCP1, TMCO1, GLRB, MCM10, SCFD2, MED12,
SAMD1, HCG18, PDK1, PNMA2, FLYWCH2, DRG2, ACTRT3, RMND5A, EDEM3, ETFA, DLGAP4, IDH3G, FAM234A, CCDC136, CATSPERG, CACUL1, NOL9, IQCB1, AMDHD1, CDCA4, GCA, RANBP2, PER3, MTRES1, TCAF1,
SSR2, ZNF528, ATP6V0A1, PLEKHA3, DKC1, LOC100505715, CFAP70, EFCAB6, RNF122, TRMT5, ZNF251, RPP40, SCYL2, CXCL3, CNEP1R1, MYO10, BICDL1, PROK2, PCMTD1, DGLUCY, CCNJ, COPS7A, CLTC, RGS19, CEP43,
CA3, ANKRD37, KIAA1217, PDHA1, CCNYL1, NDUFA3, FIGNL1, DHX30, UBE4B, LOC728613, PSMB5, TYK2, ZNF300P1, RBMS2, METTL27, SLC9B1, RPH3AL, GPATCH3, POFUT3, ACP6, PATE3, TSPAN9, CRYBB2P1, TUSC3, POC1A,
TRAPPC5, MRPL4, ZSCAN25, CTU2, LOC100129034, TMEM154, DESI1, GRK4, RAP1A, MRPL18, TMEM17, SAP30, ZNF611, IFT70B, DPYSL2, SUV39H1, RALGAPB, MIR636, RB1CC1, PEX3, CHKA, CCNG1, LOC100379224, USP36, DONSON,
PRRT1, RTCA, KCNA1, ZNF613, ERH, CCDC13, RRN3, MSRB3, RIMKLA, ALDH1L2, PDE3A, SMAP1, HAT1, DUSP4, JRKL, ZNF470, CEP152, PSMD2, ZNF140, NEURL3, VGLL3, LRRC49, NOC4L, H4C11, STAU2,
TAF1, DUS2, DDX21, NRARP, RAVER1, ADGRB1, CCDC43, ENTR1, TRAM1L1, ANGPTL5, LARP7, ZNF614, ATRNL1, PRSS35, P2RX5, ARID3B, SLC19A2, PGBD1, PATJ, CENPP, ZNF587, CFAP52, EFNA5, CFAP20DC, RELN,
ZNF630, RPRD2, ARHGAP11A, ANKMY2, SENP7, PPP1R3D, PFDN1, ZNF546, TRAPPC13, IFT57, USF1, BBS12, SOWAHC, THADA, CIBAR1-DT, CD27, ZNF234, PKNOX1, BAZ2B, LRIF1, ALG6, C1RL, ITGB1BP1, SLC35E2A, MRPS18A,
SNHG1, PMS2P1, GBP4, ZNF436, SLC14A1, NUDT15, MANEA, ZNHIT2, TPR, CYSTM1, RTEL1, RTP4, HIGD2B, LARP1B, SNORA21, GNB1L, FBXO22, NUS1, TUG1, KDM2A, IL10, XKR9, NDFIP1, HDDC3, GEMIN6,
PLPPR5, INAFM1, NSDHL, KCNE3, SLC66A3, OIP5-AS1, EPB41L4A, GPR157, P2RX1, KIF18B, CPNE8, MYPOP, MPV17, XRCC2, IKZF5, PRKAB2, LSR, ZFAT, MRM1, EIF2B3, RAB11FIP1, SMC1A, KCNB2, SYT14, PODN,
RARS2, STAU1, ERICH1, DPY19L4, MIR4792, HPRT1, KIAA1143, NUDT9, GPR75, RAB11FIP2, PFKP, PSMD6, UPF3A, ZNF33A, FOLR1, CCT6B, KSR2, TRIM21, ABCD2, ZNF677, VWA8, ARG2, CMTM7, NOPCHAP1, CRACR2A,
AZGP1, SUPT16H, RUNDC3B, PRPS2, CETN4P, ORC5, CNOT10, SPAG17, LOC100129620, CAAP1, RAPGEF1, PAQR7, RPS29, NPHP3, BRCA2, MARCHF4, NUCLEOLIN, ADAMTS15, S100A11, WNK3, ZNF415, PAN3-AS1, CYC1, FKBP9, ACACA,
DDX60, TTC38, SLC39A9, RFC1, DEPDC1, PRELID3A, TTC23L, SLC25A16, CMSS1, PYROXD1, MAGEH1, ZSCAN23, MASP1, ZNF250, FAM86C2P, ADAT2, TPPP2, ADAMTS6, NFKBIA, MIR626, QTRT2, MIS12, FCRLA, CYP4F24P, BCKDHB,
RPN2, ZNF414, AGBL5, MYO7A, ESR2, NAA50, EXOC1, DHDDS, MIR4785, GABPB1-IT1, FAM241B, UPF3B, BMERB1, H2AC8, SNORA46, PAN3, ARRDC2, SKA1, PGM1, INCENP, CEP112, MUL1, H3C7, ZNF585A, RXYLT1,
TBC1D31, BTN2A2, AMER1, GET4, FPGT-TNNI3K, ATRX, PBXIP1, LDAH, CACNG3, SNORD76, GMEB2, SNX32, HSPG2, MIR591, DCTPP1, MIB2, SETD3, TAF12, ALDH3A1, MARCHF1, FETUB, CDK2, CCNE1, LOC100499484, FAM76B,
REEP6, PPP1R26, HPS5, SUMF1, PCYOX1L, NDUFAB1, RPS6KB1, RPL36AL, MTRF1, CDR2L, IFT52, NEDD4, KCTD19, GIMAP4, TTC12, ETFDH, PLAT, NSUN2, ATP6V0E1, IRF9, DYSF, UFM1, BTBD7, MED17, SCG3,
ATP9B, CFAP300, RBFA, SRD5A1, MYCBP, ZNRF2, SNTG1, STIL, MRPL16, MRPS27, LHFPL1, MIR1248, LOC642846, POC5, METTL25B, DNAJC13, ZNF696, ZNF660, TTL, ZNF776, BLTP1, CDKN2B, ERO1B, SNX15, PPP1R42,
RPIA, ZNF143, ZNF169, LRCH3, RAD17, HYOU1, SLC35F1, RABEP2, RPL4, DNAJA1, HIVEP2, NTPCR, PPIH, TRAPPC2B, MYEF2, MIR802, CDKN2B-AS1, TXN2, CC2D1A, TP53I11, CRELD2, TAF5, ZNF285, CEP55, PTTG1IP,
MED18, NDUFAF1, MTX2, USP12, TMEM50A, USP9X, TMEM38B, LOC100130950, CFAP263, ZNF382, PIN4, SF3B5, ZNF350, SLC17A5, CSTPP1, ANAPC7, LOC344967, NEXN, TCEAL7, PGAP2, PACC1, CTXN2, DUSP12, KCNN2, TMEM192,
AP1S2, SLC9A8, RBM25, AQP6, RIC1, UGGT2, BLTP3A, SLEAR, CNTLN, ESRP2, RNMT, CDKL2, C1orf74, CCDC66, RMC1, ZNF486, CENPE, SLC7A5, KDSR, PGRMC2, BRD1, LOC728819, CRHBP, PSORS1C2, MTARC2,
OIP5, SS18, CECR3, VAV3, ZNF717, OSTC, SNAP23, INTS13, BTN3A2, ZNF727, HDAC6, CYP4F11, LTA4H, INTS15, STK17A, DIRAS1, FRMPD1, CC2D2B, AP4E1, DCTN5, ACTR10, PHLDB3, BMS1, LGALSL, TMEM59,
GLDC, L3MBTL3, RAB3GAP1, STX1A, SFSWAP, GUSBP5, MEX3B, MCUB, SLC38A11, ZNF655, QSER1, WASHC3, ZNF230, COQ3, PPP4R1, SLC4A1AP, CASP12, ZNF512, MAML1, ZNF571, HFM1, RPL39L, XPOT, ZNF573, MIPEP,
ZNF23, GPR75-ASB3, SDF2L1, CASC15, PNPT1, SNORA61, B9D2, PARVA, PWP1, RANBP9, EMC7, TEX261, ARSK, ZBTB6, SEC61B, PYCR1, USP51, ZNF823, NDUFA12, PGBD4, SLC35B4, EGFR, BTN2A3P, HIBADH, USP13,
ABL2, GSS, SNORA81, IFIH1, QTGAL, TNFRSF14, TMA16, RFWD3, TXNDC9, AGBL2, MYO15B, ZNF674, ZNF800, KCTD11, KIF27, SNORD83B, PCCB, APOL6, EEF1E1, DNAJB4, SMURF2, PENK, ZNF836, ZFP41, SNRPD2,
TNFSF10, CEBPZ, TSPAN11, FBXO45, EZH2, INPP4B, GADD45A, GLI4, MED19, CBY1, ERBB2, CDC25A, ZNF468, OAS3, METTL14, NCLN, PSMG3, NT5DC3, RNGTT, DNAL1, TRIM24, PCDHAC1, ZNF45, SLC4A9, LINC00597,
DCUN1D5, ZNF707, CMTR2, UCHL3, TBC1D8, BDNF-AS, RAB27A, CCDC82, TOR3A, FASTKD1, NIPA1, MTCP1, MYH7B, SETD7, COX7A2L, IGHMBP2, PWWP2A, SSR1, USP1, TSN, NUSAP1, RAD21-AS1, EIF2AK3, MIR4441, FKBP1B,
CLDN15, MMGT1, BPGM, SVIL, CEP83, HCG11, RPAP2, LOC100289361, BTBD2, SUGT1P3, JPT2, CACNA2D2, KANK1, COMMD10, FBF1, GABRG3, RETREG2, ELP6, DNA2, LOC100128288, WDR3, TUBGCP2, MYCBP2, MCRIP1, LOC100272217,
KLHL25, ZNF280C, USHBP1, SCRT1, ZNF487, MTF2, C4orf36, IDUA, NEO1, LOC645513, KGD4, CERK, COPS5, GDAP2, GHR, DUSP1, PARVG, UAP1, RASA2, EBF1, BCL9L, SNAI2, MIR9-1, TAGLN3, PRDM15,
PRKAA2, SPAG16, CCDC121, NFXL1, LRR1, ADCYAP1R1, ITPRIPL1, SETDB1, STK11IP, PPFIA2
